multiple congenital anomalies-hypotonia-seizures syndrome 2
Mus musculus, Alliance of Genome Resources disease annotations

A multiple congenital anomalies-hypotonia-seizures syndrome that is characterized by X-linked recessive inheritance of dysmorphic features, neonatal hypotonia, myoclonic seizures and variable abnormalities involving the central nervous, cardiac, and urinary systems that has material basis in mutation in the PIGA gene on chromosome Xp22.

Identifier: DOID:0080139
Synonyms: DEE20; developmental and epileptic encephalopathy 20; early infantile epileptic encephalopathy 20; EIEE20; glycosylphosphatidylinositol biosynthesis defect 4; GPIBD4
Parent terms: is a early infantile epileptic encephalopathy; is a X-linked recessive disease; is a multiple congenital anomalies-hypotonia-seizures syndrome; is a developmental and epileptic encephalopathy
Evidence codes: IEA electronic annotation

Associated genes (1):
- Piga (phosphatidylinositol glycan anchor biosynthesis, class A): implicated via orthology, IEA based on PIG-A (Dme), PIGA (Hsa)
